Phenotype: abnormal gallbladder physiology
Species: Mus musculus
Database: Mouse Genome Informatics, Mammalian Phenotype annotations of single-gene genotypes
Description: any functional anomaly of the organ that stores and concentrates bile
Identifier: MP:0005085
Synonyms: abnormal gall bladder function; abnormal gall bladder physiology; abnormal gallbladder function
Parent terms: is a abnormal hepatobiliary system physiology
Child terms with annotated genes: abnormal bile color (4); gallbladder inflammation (3); abnormal bile secretion (12)

Genes whose perturbation gives this phenotype (12):
- Npc1l1 (NPC1 like intracellular cholesterol transporter 1): Npc1l1<tm1Yaio>/Npc1l1<tm1Yaio> PMID:15671032
- Chrm4 (cholinergic receptor, muscarinic 4): Chrm4<tm1Jwe>/Chrm4<tm1Jwe> PMID:11961069
- Chrm3 (cholinergic receptor, muscarinic 3, cardiac): Chrm3<tm1Jwe>/Chrm3<tm1Jwe> PMID:11961069
- Soat2 (sterol O-acyltransferase 2): Soat2<tm1Far>/Soat2<tm1Far> PMID:11100118
- Muc1 (mucin 1, transmembrane): Muc1<tm1Gend>/Muc1<tm1Gend> PMID:14703511
- Malrd1 (MAM and LDL receptor class A domain containing 1): Malrd1<C57BL/6ByJ>/Malrd1<C57BL/6ByJ> PMID:11682476
- Sox17 (SRY (sex determining region Y)-box 17): Sox17<tm1Ysk>/Sox17<+> PMID:28432216
- Pctp (phosphatidylcholine transfer protein): Pctp<tm1Bor>/Pctp<tm1Bor> PMID:15576839
- Chrm2 (cholinergic receptor, muscarinic 2, cardiac): Chrm2<tm1Jwe>/Chrm2<tm1Jwe> PMID:11961069
- F2r (coagulation factor II thrombin receptor): F2r<tm1Ajc>/F2r<tm1Ajc> PMID:17431214
- F2rl1 (F2R like trypsin receptor 1): F2rl1<tm1Cgh>/F2rl1<tm1Cgh> PMID:17431214
- Cftr (CF transmembrane conductance regulator): Cftr<tm1Eur>/Cftr<tm1Eur> PMID:7556083

Further genes annotated to more specific terms (16):
Abcb11, Abcb4, Abcc2, Abcg2, Abcg5, Atp8b1, Blvra, Cyp8b1, Lpo, Nr1h4, P2ry13, Pzp2, Scp2, Sik3, Slc10a1, Stard10
